# trans-Golgi to periciliary membrane compartment transport

Organism: Rattus norvegicus
Source: Gene Ontology annotations
Aspect: biological process
Evidence codes: IBA biological aspect of ancestor; ISO sequence orthology; ISS sequence or structural similarity

The directed movement of substances from the trans-Golgi network to the periciliary membrane compartment, the specialized region of the plasma membrane surrounding the base of the cilium including the ciliary pocket, via vesicle-mediated transport.

Genes annotated directly (1):
- Cep19 (centrosomal protein 19): involved in, ISS; IBA; ISO

Identifier: GO:0097712
Parent terms: is a Golgi to plasma membrane transport; part of cilium assembly
